Organism: Homo sapiens
Source: miEAA, miRPathDB GO Biological process mature

microRNAs (35):
- hsa-miR-505-5p
- hsa-miR-149-5p
- hsa-miR-324-5p
- hsa-miR-652-3p
- hsa-miR-615-3p
- hsa-miR-484
- hsa-miR-497-5p
- hsa-miR-4720-3p
- hsa-miR-186-5p
- hsa-miR-193b-3p
- hsa-miR-15b-5p
- hsa-miR-221-3p
- hsa-let-7b-5p
- hsa-miR-877-3p
- hsa-miR-30a-5p
- hsa-miR-296-3p
- hsa-miR-31-3p
- hsa-miR-15a-5p
- hsa-miR-101-3p
- hsa-miR-100-5p
- hsa-miR-125b-5p
- hsa-miR-649
- hsa-miR-222-3p
- hsa-miR-92a-3p
- hsa-miR-422a
- hsa-miR-1296-5p
- hsa-miR-99a-5p
- hsa-miR-16-5p
- hsa-miR-331-3p
- hsa-miR-1229-3p
- hsa-miR-34a-5p
- hsa-miR-148a-3p
- hsa-miR-107
- hsa-miR-378a-3p
- hsa-miR-423-3p

microRNA set: RNA processing
